Beryllium Disease
Homo sapiens, DisGeNET, all sources

UMLS: C2350873
Class: Disease or Syndrome

Score 0.3 or more (11):
HLA-DPB1, ACE, IL6, TNF, CD28, GCLM, HLA-DPB2, HLA-DRB1, IL2RA, TGFB1, BTNL2

Score below 0.1, mostly text-mined (1):
- IL1B (interleukin 1 beta)
